Relations of Homo sapiens ICAM4 in MSigDB transcription factor motif sets, through Pathway Commons

ICAM4 has its expression controlled by GATA1; GFI1; PCBP1; TFCP2.